Gene group: Trr complex (TRR)
Species: Drosophila melanogaster
Database: FlyBase gene groups
Identifier: FBgg0000315
Parent terms: subgroup of Compass-type complexes (COMP-C)

Members (10):
ash2, Dpy-30L1, Lpt, Ncoa6, Pa1, Ptip, Rbbp5, trr, Utx, wds
